B4GALT3
Homo sapiens, Enrichr library BioPlex 2017

Set type: proteins that physically interact with the named protein or belong to its complex
Resource: http://bioplex.hms.harvard.edu/

Genes (18):
ATP6V0A2 ASPHD2 CRP TMEM120A CGRRF1 HLA-DPA1 ATP5MC1 UBE4A REEP4 GALNT6 ATP5PB XYLT2 ATP5F1B GOLGA5 IL13RA2 GPHRB SLC19A2 POMK
